Organism: Homo sapiens
Source: miEAA, miRTarBase mature

microRNAs (75):
- hsa-miR-451b
- hsa-miR-542-3p
- hsa-miR-5186
- hsa-miR-30c-2-3p
- hsa-miR-6779-5p
- hsa-miR-1262
- hsa-miR-1827
- hsa-miR-431-5p
- hsa-miR-30c-1-3p
- hsa-miR-4252
- hsa-miR-455-3p
- hsa-miR-4696
- hsa-miR-3689c
- hsa-miR-4793-3p
- hsa-miR-7106-5p
- hsa-miR-3622b-5p
- hsa-miR-940
- hsa-miR-30b-3p
- hsa-miR-6830-3p
- hsa-miR-371b-5p
- hsa-miR-372-5p
- hsa-miR-6893-5p
- hsa-miR-887-5p
- hsa-miR-182-5p
- hsa-miR-650
- hsa-miR-4722-5p
- hsa-miR-1273h-5p
- hsa-miR-508-5p
- hsa-miR-6788-5p
- hsa-miR-149-3p
- hsa-miR-627-3p
- hsa-miR-6780a-5p
- hsa-miR-6516-5p
- hsa-miR-30d-3p
- hsa-miR-3689a-3p
- hsa-miR-616-5p
- hsa-miR-3612
- hsa-miR-6499-3p
- hsa-miR-373-5p
- hsa-miR-371a-5p
- hsa-miR-6888-3p
- hsa-miR-6720-5p
- hsa-miR-511-5p
- hsa-miR-7973
- hsa-miR-766-3p
- hsa-miR-3120-5p
- hsa-miR-6849-3p
- hsa-miR-6799-5p
- hsa-miR-661
- hsa-miR-4327
- hsa-miR-4522
- hsa-miR-6501-3p
- hsa-miR-5197-5p
- hsa-miR-4649-3p
- hsa-miR-30e-3p
- hsa-miR-6883-5p
- hsa-miR-6742-3p
- hsa-miR-6776-5p
- hsa-miR-4701-3p
- hsa-miR-4432
- hsa-miR-7703
- hsa-miR-153-5p
- hsa-miR-4768-3p
- hsa-miR-1910-3p
- hsa-miR-4728-5p
- hsa-miR-6512-3p
- hsa-miR-6511a-5p
- hsa-miR-6785-5p
- hsa-miR-3664-5p
- hsa-miR-30a-3p
- hsa-miR-6808-5p
- hsa-miR-3689b-3p
- hsa-miR-5190
- hsa-miR-4641
- hsa-miR-6736-5p

microRNA set: TMEM184C
